Organism: Homo sapiens
Source: Harmonizome dataset GeneSigDB Published Gene Signatures
Set type: PubMedID
Association: gene-PubMedID associations by PubMedID of publication reporting gene signature
Measurement: association by data aggregation

Genes (32):
- FOXJ1 (forkhead box J1)
- ID2 (inhibitor of DNA binding 2)
- WFDC2 (WAP four-disulfide core domain 2)
- PLAT (plasminogen activator, tissue type)
- PSCA (prostate stem cell antigen)
- IGFBP6 (insulin like growth factor binding protein 6)
- AGR2 (anterior gradient 2, protein disulphide isomerase family member)
- MTMR11 (myotubularin related protein 11)
- IGFBP4 (insulin like growth factor binding protein 4)
- LGALS3 (galectin 3)
- BMP4 (bone morphogenetic protein 4)
- VCAN (versican)
- TIMP2 (TIMP metallopeptidase inhibitor 2)
- NNMT (nicotinamide N-methyltransferase)
- SH3BGRL (SH3 domain binding glutamate rich protein like)
- S100P (S100 calcium binding protein P)
- ITGB5 (integrin subunit beta 5)
- TGM2 (transglutaminase 2)
- RARRES1 (retinoic acid receptor responder 1)
- KLK6 (kallikrein related peptidase 6)
- VIM (vimentin)
- LCN2 (lipocalin 2)
- SLC7A7 (solute carrier family 7 member 7)
- MARCKSL1 (MARCKS like 1)
- BIRC3 (baculoviral IAP repeat containing 3)
- S100A4 (S100 calcium binding protein A4)
- IGFBP3 (insulin like growth factor binding protein 3)
- TFF1 (trefoil factor 1)
- CLDN5 (claudin 5)
- SPP1 (secreted phosphoprotein 1)
- MUC1 (mucin 1, cell surface associated)
- TFF2 (trefoil factor 2)

Gene list: 15305381-TableI
Study: PMID:15305381
Link: http://genesigdb.org/genesigdb/signaturedetail.jsp?signatureId=15305381-TableI
